Gene list: CHO host analysis
Species: Homo sapiens
Database: Enrichr library Enrichr Users Contributed Lists 2020
Set type: gene lists contributed by users
Resource: https://maayanlab.cloud/Enrichr

Genes (541):
ABCA4, ABCG1, ABHD14B, ABTB2, ACACB, ACADM, ADAM12, ADAM22, ADAM23, ADAMTS15, ADAMTS7, ADGRB2, ADIPOR2, ADM, ADRA1D, AEBP1, AGTRAP, AHCYL1, AIG1, ALDH3B1, AMN1, ANGPT2, ANGPT4, ANGPTL4, ANKRD13C,
ANKRD34A, ANKRD35, ANO6, ANXA4, APBA1, APBB2, APH1A, APP, AQP1, ARHGAP27, ARHGAP29, ARHGAP45, ARHGEF10L, ARHGEF25, ARL11, ARL3, ARL4D, ARL6IP5, ARL8B, ARSA, ASAH1, ASAP3, ASL, ATAT1, ATP6V1E1,
ATXN1, BCAR3, BCL6, BHLHE40, BHLHE41, BOLA1, BORCS5, BPHL, BRK1, BSCL2, C1RL, C2, CALR3, CAMK1, CAMK2D, CAPRIN2, CASP1, CASP9, CCDC170, CCDC28B, CCDC71, CCDC80, CCND2, CD36, CD63,
CD68, CD81, CDA, CDC42EP2, CDH9, CDK10, CDK14, CDK5R1, CDKL5, CDKN1B, CDKN2A, CDKN2B, CDON, CDSN, CEBPB, CELF2, CEP104, CEPT1, CHL1, CIART, CKB, CLCC1, CLDN15, CLEC3B, CLSTN1,
CLU, CMKLR1, COL16A1, COL25A1, COL4A5, COL5A1, COL5A3, COL6A1, COL6A2, COPS7A, CPT1A, CPTP, CREB3L1, CRYBA1, CRYL1, CSF1, CTBS, CTPS2, CTSA, CTSB, CTXN1, CXCL1, CXCL12, CXCL2, CXCL3,
DCN, DCP1B, DENND2C, DENND5B, DEPTOR, DEUP1, DHRS3, DHRS7C, DHRS9, DMPK, DNAJB4, DNAJC16, DOCK6, DPT, DRAM1, DRAM2, DYRK1B, DYRK3, E2F2, EBPL, ECM1, EDEM1, EEF1A2, EEFSEC, EFEMP1,
EFEMP2, EFNA5, EHD2, EHD3, EIF4E3, ELN, ENO2, ENOX1, ENPEP, ENSA, EPAS1, EPB41L1, EPCAM, EPOR, EPS8, EPS8L2, ERC1, ERGIC1, ETFBKMT, ETV6, EXOC3L4, EXT1, F2R, F7, FAAP20,
FABP4, FAH, FBP2, FCGRT, FES, FGFR2, FGGY, FHL1, FLOT2, FLRT3, FMN1, FMO5, FNDC4, FOLH1, FOLH1B, FOS, FOXJ2, FOXP1, FRAS1, FRMD4B, FRRS1, FSCN2, FXYD1, FZD4, GABARAPL1,
GABARAPL3, GAS1, GAS7, GDF15, GEM, GGN, GHR, GINM1, GJA1, GNAI3, GNB1, GNS, GOLPH3L, GPC6, GPR162, GPR174, GPR27, GPRC5A, GPSM2, GPX3, GRN, GSTM1, GSTM3, GSTM5, HDAC7,
HDAC9, HECTD2, HEXB, HIPK2, HMCN1, HMCN2, HS2ST1, HSD3B7, HSPA2, HSPB6, HSPG2, HTRA1, HUNK, HYKK, IFFO1, IFI35, IFT81, IL17RC, IL17RE, IL1R1, IL33R, ING4, IPO8, IQCK, IQSEC1,
IRAK2, ISG15, ITGA7, ITIH5, ITM2B, ITPK1, ITPR3, IZUMO1, IZUMO4, KBTBD11, KCNK15, KCNK5, KDR, KIF27, KLC3, KLF3, KRT7, LAMC2, LAYN, LDHD, LHFPL2, LHX9, LIN37, LIPA, LIX1L,
LMO2, LMO7, LOXL1, LRIG1, LRIG3, LRP1, LRP2, LRP6, LRRC73, LRRC75A, LTBR, M6PR, MAB21L3, MAGI1, MAGI3, MALRD1, MAMDC2, MAN1C1, MAP3K11, MAP3K21, MAP4K1, MAPK3, MAPK8IP1, MAPKAPK2, MB,
MBNL2, MCL1, MCTP1, MED14, MEDAG, MERTK, METRNL, MGST1, MICAL2, MICAL3, MITF, MLF2, MMP11, MMP12, MOV10, MRAS, MRGPRF, MROH1, MROH2B, MTMR14, MXRA7, MYLIP, NACC2, NADK, NAGLU,
NCEH1, NCKAP1L, NCKAP5, NDUFAF3, NEURL2, NFKBIZ, NGF, NIPSNAP2, NLGN1, NMNAT2, NOD2, NOTCH2, NOX4, NRP1, NRP2, NT5C3B, NUDT12, NUDT6, OIT3, OLFML3, ORMDL3, OSMR, OSTC, OTUD7B, P2RX4,
P3H3, P4HA3, PAK3, PAPLN, PAQR6, PARD3B, PARP10, PBXIP1, PCOLCE, PDE10A, PDGFRB, PDPN, PER3, PEX10, PFKP, PHC1, PHYKPL, PIAS3, PLAG1, PLEKHA7, PLIN4, PLTP, PLXNA1, POLR3C, POLR3GL,
POSTN, PRMT6, PRNP, PROC, PRRX1, PRSS22, PSMB9, PSTPIP1, PTMS, PTPRM, PXYLP1, QSOX1, RAB13, RAB30, RAB43, RAF1, RAPSN, RASA3, RASSF8, RER1, RERE, RGMA, RGS17, RHOQ, RNF115,
RPN1, RPRD1A, RPS6KA2, RSBN1, RTL9, RUNX2, RWDD3, RXRA, RYBP, S100A16, S1PR3, SACK1A, SCARA3, SEC22B, SEMA3C, SEMA6B, SERPINF1, SETD5, SGCE, SGK2, SGSH, SGSM2, SH2B2, SLC11A1, SLC15A4,
SLC22A3, SLC25A23, SLC25A24, SLC25A26, SLC27A3, SLC27A6, SLC29A3, SLC2A9, SLC35A2, SLC35A3, SLC48A1, SLC6A6, SLC6A8, SLC9A9, SMIM1, SMIM10L1, SMPD2, SMURF1, SNAI2, SNX7, SORBS1, SORBS2, SORT1, SPARC, SPRY2,
SPSB2, SSPN, SSU72, ST3GAL4, STBD1, STK38L, STXBP3, SUCLG2, SUGCT, SULT1A1, SULT1A2, SULT1A3, SULT1A4, SUMF1, SYNPO2, TANC1, TAP1, TBXA2R, TCAF2, TCAF2C, TCEAL9, TCF7L1, TCN2, TEF, TGFBR3,
TGM2, THBS2, TIMP2, TLR2, TM7SF3, TMCC1, TMCC2, TMEM108, TMEM140, TMEM151B, TMEM158, TMEM164, TMEM234, TMEM240, TMEM44, TMEM50B, TMEM51, TMEM88, TMF1, TNC, TNFAIP6, TNFRSF1A, TNFRSF1B, TNFRSF4, TNIK,
TNK2, TNRC18, TPRA1, TPST1, TRAF3IP2, TREX1, TRIM54, TRNAU1AP, TSPAN11, TSPAN5, TSPAN9, TTLL3, TTLL7, TUBA4A, TUBA8, TULP3, TWIST2, TXNIP, UAP1L1, UBTD1, UCN, USP18, USP41P, UST, VMAC,
VPS45, WDFY4, WDR6, WDR77, WNT4, XKR8, YES1, ZBTB38, ZBTB4, ZBTB7B, ZC3H12D, ZC3H6, ZCCHC24, ZCWPW1, ZDHHC1, ZMAT1
